CDK2 (cyclin dependent kinase 2) (part 2 of 3)
Homo sapiens, GTRD 20.06

Method: at least one ChIP-seq meta-cluster of the factor in the promoter, -1000 to +100 bp from the transcription start site

Bound genes, continued:
AC103993.1, ENSG00000240281, RABGAP1L, XPO1, RPS12P7, FANCD2OS, SF3B2, OR10D3, LCN9, RNU6-832P, ENSG00000236035, BCAT1, OR8I2, AL513211.1, AL442128.2, PAPOLG, LINC01210, MRLN, EVL, DHX33, IL4I1, ENSG00000262031, PRR11, GOLGA7, LOC102724719,
REPIN1, UTS2B, MIR548AH, POR, MRC1, H2AC12, RHPN1-AS1, ADPGK, AC027801.1, PIP5KL1, AP2M1, PPIAP83, EFCAB5, FAM227A, TSPAN18, VILL, CCDC162P, NR1D2, ENSG00000239804, NRBP1, AC093206.1, ARHGEF10, ALG10B, OR10T1P, SNORD4A,
GHR, FGD4, NMTRS-TGA3-1, TFDP2, NDUFB9, FANCI, MPZL1, LOC100128601, PPHLN1, RPL21P117, AP004609.3, HHLA2, EXOSC4, MMP28, PPP4R3B-DT, H2AC14, LINC00853, ENSG00000234863, ENSG00000229064, PDE9A, RN7SL296P, RHBG, CYP39A1, PRDM11, LOC124905013,
SLC51A, ENSG00000235243, PTPRR, ABTB3, ENSG00000278875, ENSG00000265342, NME4, RNA5SP67, MYO18B, RPS15AP20, WIF1, ASH1L, SNX19, RN7SKP181, PDE4A, CLUHP6, ATP5F1B, TEDC1, THAP2, ENSG00000223375, XRCC4, TCAM1P, BOD1, ENSG00000250519, PEPD,
R3HDML-AS1, POLR2H, PARL, VANGL1, RNA5SP151, AC091180.5, SSPN-AS1, LINC01933, AC026691.1, RNF34, ENAM, MTCO3P9, SQSTM1, RN7SKP64, LINC03051, UBR5, PLXNA2, ENSG00000258205, RNU4-50P, ENSG00000256128, RIC1, TMEM167A, DTWD1, HYAL1, RNF10,
BPNT1, PDIA5, RNA5SP79, COQ10A, HEY2, NKAIN1, NUDT14, ANAPC10, NMTRQ-TTG12-1, RN7SL563P, STAU2, AKAP13, TLK1, AOX1, PFDN2, AL355834.1, AL583810.1, FN3KRP, COL19A1, ENSG00000281584, NR1I3, LOC124903094, LEFTY3P, HSPA6, ENSG00000261459,
PARP10, CBR3-AS1, DNMBP-AS1, ENPP7P7, MS4A4E, TGFB1I1, AC024941.1, CCDC93, PPP1CB, AC024028.1, OR5AM1P, LHFPL4, CCDC81, FSTL4, TTC3, ENSG00000229911, TAOK3, SDHA, SLC5A6, ENSG00000272933, IFT88, VTRNA1-2, RNU6-1080P, CATSPERD, BPTF,
NELL2, GALNTL6, LINC03041, TTC39A, APH1B, CC2D1A, TMEM38BP1, GFRA1, PPP1R10, MX1, ETFA, VPS39, DENND1C, BAIAP2, MIR2113, NARF-AS2, CRISP1, RNU6-339P, PLAT, PPP1R16A, SETD1B, FBXL19-AS1, APOH, ENSG00000119812, ENSG00000257390,
ENSG00000234663, FCRL5, H2BC16P, WFDC1, MRGPRX12P, THNSL2, MT-RNR1, AC015540.1, SNTG1, DSTYK, CFLAR, AL133370.1, SC5D, TRIP10, MAPK7, ISY1, ARHGEF26, ENTR1, EIF4EBP3, NFYC, CHKB, RABEP2, PCYT1B, ANAPC11, EPM2AIP1,
ENSG00000267678, GSS, MYO9A, COX8CP1, OR8G3, DDX23, CPB1, TRAPPC9, FIG4, ENSG00000241636, ZC3H11A, DCP1A, RNU6-25P, DPP9, ANAPC15P2, SEC14L1, AC233992.3, AC092611.2, TSPYL1, TMEM147, TPRN, ENSG00000237121, ENSG00000241888, EPHA10, ERO1A,
RASA2, DOCK6, NOC3L, ENSG00000214659, CORO1C, CLEC4OP, RPS3AP28, SPRTN, EPN1, ENSG00000271180, COPS3, ENSG00000248692, GPHRA, ITSN1, TMCC2, TNFSF8, KNG1, RPAP3, RNU6-253P, ENSG00000270575, HNF4A, LOC100996384, TATDN1, AF213884.3, SNX29,
PHF12, ENSG00000231020, AC073288.2, RORA-AS1, REPS1, GFOD2, RDH10, ENSG00000283411, ADGRF5, SERPING1, ESS2, GPCPD1, PPP1R13B, OSBPL9P3, NQO1-DT, RNF32-DT, RPL9P12, HIBADH, EEF1DP1, DAPK2, PANK1-AS1, SMPD4, PIK3CB, CUZD1, RNU6-1339P,
MYORG, LOC105371006, H3C4, CRIP1P3, COL18A1, AC008705.2, CTSE, PPP1R1B, NTS, LOC124900377, ENSG00000280367, CPEB1, DARS1, RBM26, STAM, AC100814.1, RN7SKP220, ALKBH3, ISG15, CATSPERG, CARNMT1, ZBED8, AP000821.1, SNAPC3, SGO1,
LDB1, GPR137B, ENSG00000259702, CENPT, ENSG00000231916, TRBV25OR9-2, ENSG00000230375, AL353740.1, ENSG00000259664, TLX1, NELFE, AL121580.1, SLC2A9, DACT1, HDLBP, TRIML2, WRNIP1, BCAS1, DPRXP4, SRPK1, YAP1, MIR7973-1, FANCD2P2, ENSG00000255376, ENSG00000276398,
USP43, NAV3, ENSG00000246560, BTAF1, NSMAF, DLX2, RPL21P82, AL391863.1, LRRC77P, ANKRD24, AC091544.2, AL512380.1, SLC45A2, AC090739.1, NTAN1P3, RNU6-1211P, MYO15B, HDAC4, XPNPEP3, ENSG00000271888, ENSG00000271335, KCNJ2, RGSL1, RN7SL660P, CHKB-CPT1B,
CDKL3, PLOD2, UBE2E2, PCDHGB7, FAM153CP, MIR5708, AP000424.2, USP36, ENSG00000248740, MCM5, ENSG00000230764, AL031274.1, CAPRIN1, SDF2L1, STK3, TRBC2, RPH3AL, ANKHD1, ENSG00000256407, ICMT-DT, RNA5SP384, CCNL1, CWF19L2, ENSG00000223745, NEK2-DT,
ENSG00000225742, AC096586.1, RNU6-1297P, ENSG00000227011, NUBPL, KLF5, KLF13, SNX16, ENSG00000280320, AL807752.3, MRPS31, RXYLT1, UBE2D3, ENSG00000257526, RFX4, DGKA, TP53RK, FGD5-AS1, ARHGAP26, MAP3K13, SEPTIN4, BRPF3, HYPK, HIF1A, LCE1C,
AC084864.1, AC138512.1, NLRP2, STIM1, MAP3K14, ENSG00000206120, PRR27, STK24, YWHAQP10, CCK, GTF2I, LOC100288146, LPCAT1, AC073912.2, MIR1269B, SLC16A5, BLVRA, ENSG00000256581, RPS27P16, RAB3C, GINS4, ENSG00000234961, CCDC88C, RPL21P56, RN7SL498P,
ENSG00000258955, ENSG00000245059, ENSG00000258230, COBL, ENSG00000253226, ENSG00000259703, IL15RA, SNORA71A, RIMS3, ENSG00000206228, GPRC5C, RNU7-157P, CYP2U1, RNU6-719P, RPL17P9, IARS1, ESPL1, TMEM232, GTPBP4, FBP2, PPP1R42, RACGAP1, ENSG00000283189, KRT42P, GPR176,
OR6K6, ENSG00000229625, CCT6P1, GTF3C1, BCKDHB, LOC401703, RPS21P7, N4BP3, KCNK3, KIAA1143, AC025162.1, LINC02284, KLC1, TEX2, REEP3, RNU6-533P, KAZALD1, SPESP1, ENSG00000237174, SIRAL2, LINC01327, SUV39H2, POU2F1, TTC9-DT, GOLGA2,
RPL7AP20, C8orf44, FOCAD, VPS13A, ENSG00000243251, PCNX1, TRIM59, LOC402279, NAGK, ENSG00000272994, AC078778.1, ABCC9, ENSG00000235534, CPSF7, DMD, CASKIN1, CLDND1, SNX31, AKT1S1, ESYT1, DEUP1, CD46, MPHOSPH9, PTGS1, PDE8B,
NNT, CTPS2, AC027343.1, WARS2P1, SULT1A1, EMILIN2, MTCO3P12, PEX16, OLIG2, POP5, MAFTRR, ENSG00000266501, TAMM41, SPAG4, ANKRD23, ENSG00000213731, ENSG00000231619, ENSG00000185168, CNP, AF111167.1, H4C11, ENSG00000225264, CCDC92, ITGB7, ENSG00000253553,
CC2D1B, TP53INP1, ENSG00000258957, FBXO25, SCARNA3, IL3, RNU6-207P, RNU6-378P, PCDH7, CDIPT, CD72, DGKQ, TERF2, RN7SKP265, AC037486.1, KRT6A, CFAP47, MSH3, SERPINE2, LINC01354, PLSCR1, ENSG00000280280, RNF5, DNAI3, CLASP1,
PPOX, LINC01837, PREX1, IGLVI-63, CAPN1, NRG4, ACTB, CS, SLC16A14, NUDCD1, AC010973.2, AP001007.3, STRN3, ATXN2L, RAB7A, LOC645266, LOC124900350, MT-TF, VN1R66P, KLHL21, TTK, KRT5, ENSG00000261220, LZTFL1, ENSG00000253633,
ARFGEF1, ABAT, PHF21A, NBPF1, AL359715.2, AC034114.2, TBX20, CCDC179, AC009320.1, ZNF226, BRD2, PDE8A, ENSG00000279875, MTHFD2P1, AC091096.1, ENSG00000256502, ARMC10, FAM204A, U2SURP-AS1, OSBPL3, RPL23AP78, SAP30BP-AS1, RALYL, AC073288.1, ANKRD45,
EEPD1, ZC3H6, LINC02483, ENSG00000271064, ARHGAP18, ENSG00000270516, HP1BP3, AC074031.1, PNN, ENSG00000280353, RPUSD3, BASP1, ENSG00000267340, TOB1-AS1, MIR3124, AGO2, GPR156, PRCC, SNORA4, AC100768.1, TMEM64, IGF2BP2-AS1, ACTN1-DT, CCDC43, AC012409.1,
GLRX, UNC5CL, ENO4, BACC1, DNAJC18, AC084781.2, ENSG00000271991, MNT, ENSG00000244361, LSM12, ENSG00000261029, HAT1, SLC16A3, NCOA4, AC087521.4, GLS2, LINC02951, TP53BP2, FILIP1L, SMG6, FABP6, KLHL12, CASTOR3P, TBC1D21, ENSG00000251249,
AL445649.1, ASPN, ALOX12P2, ARID4A, TMBIM4, CD52, AC133480.1, PSMG3-AS1, ENSG00000270299, AOC1, ENSG00000251066, HEPN1, ABCA3, ITGAX, GK5, LINC00479, KRTAP10-6, IPO9-AS1, ENSG00000272282, ZBTB21, SPATA19, ZNFX1, WDR45B, SYS1-DBNDD2, RGS7,
GPR108, COG2, ENSG00000257407, MT-TY, NUP98, RNASE13, AC131211.1, ARIH2, CERT1, GRAMD2A, TMED9, FCHSD1, DEPTOR, GMPR, UBXN11, ENSG00000170919, TRBV5-4, HMGA2, HELB, COL14A1, ARHGEF28P1, MIR4734, IL7, BCL2L12, LINC02160,
AC008957.3, AC012409.4, ENSG00000223117, ENSG00000258537, ENSG00000280054, ENSG00000225711, LINC01359, UTS2R, HSP90AB1, RTN1, OR10U1P, ANXA13, LINC00964, COA1, ENSG00000254105, TRIP13, MYPN, ENSG00000227247, RC3H2, MAP7D1, ENSG00000260410, RREB1, CAPN8, DEGS1, F2RL1,
SRPRA, LOC100506444, ENSG00000224014, SORCS3, PDZPH1P, CCNG2, ENSG00000235818, LOC100127917, RN7SKP29, ENSG00000279011, FGF7, HOMER1, SDC3, ENSG00000240036, AC026495.1, SUN3, ENSG00000227028, AC007278.1, PHLDB2, LOC124900524, ENSG00000282381, ENSG00000120341, MEF2C-AS1, DMP1-AS1, LVRN,
LTBP4, AC087897.2, BCR, ATXN2, CNGB1, RRP36, MARS1, IPO9, RPS8, EIF3H, COX20, SLC25A36, SLC41A2, SEPTIN9, GTF2B, UTP4, TSPAN31, ENSG00000234304, SLTM, OTOL1, ITGB1BP1, WDR53, LOC124904380, AL356017.1, ALDH3A2,
NFKBIZ, MIR4480, COQ5, CD96, EIF3LP3, TRAV40, USP34, SYNJ1, TRMT2A, SDHAP2, PROCA1, RTKN, FAM242A, SLC4A8, MICALL2, ENSG00000279575, BMP2K, RPS6KB1, ENSG00000205056, RN7SL740P, METRNL, ENSG00000233455, FH, KDR, RN7SL655P,
BOLA1, SAR1B, RPS9, ATP1A2, ENSG00000257146, RPL35AP10, ENSG00000236616, PTPN3, RRP1, HK2, ENSG00000233971, RPS27AP5, FCAMR, LETM2, ENSG00000248231, DLGAP4, AC008438.2, NLRX1, ENSG00000228007, WDR88, PGRMC2, USP42, MAN2C1, SLIRP, AP003469.3,
PLS1P1, TMEM106C, IDH1-AS1, CPA3, GOLGA4, FOXG1, DDX10, LINC02403, LNPK, SNORA17B, ENSG00000279827, RASGRP4, ARNT2-DT, ENSG00000125695, LINC03078, SEMA3E, ENSG00000283245, MTERF2, LIPT2-AS1, ENSG00000280440, NIFKP4, OSBPL9P5, CDH18, OBSCN, MBTPS1,
ENSG00000257991, CNTNAP1, MYL11, LOC124906712, POGLUT3, CCDC40, ENSG00000257643, ZBTB44, RNA5SP508, IL6ST, ENSG00000279073, PCDHA14, ENSG00000215800, AC022364.1, RNF7, AMMECR1L, LINC02055, AC011700.1, LOC105370947, DAAM2-AS1, ENSG00000274844, ENSG00000213483, INPPL1, TGIF1, TMEM168,
RAB40C, RPL35A, CXCL12, ENSG00000271075, CIB1, CDK5RAP2, PLCB4, THUMPD2, ZER1, RAB20, TRIP11, CD244, BMP7, LINC01903, CDC14A, ENSG00000228121, LOC100420008, LOC124900257, TFRC, IVNS1ABP, SLC25A5P5, LOC100420298, UBB, B4GALNT1, ENSG00000238262,
PHYH, AC130324.1, VMP1, RNU11-5P, RNU6-497P, LOC105369908, FBXO38, RNU6-944P, SEL1L3, SNORD7, NTHL1, ZNF300, CYP11B2, USP12, ENSG00000197099, AC018635.2, MAPK13, CYBC1, PADI4, ENSG00000267595, PECAM1, BTG1, SMCO4, NUP107, IFT122,
MRPL18, SEC24C, ZFAND6, ENSG00000271525, MIR378A, RNU6ATAC36P, PKIB, SIKE1, C2CD2, FBXO10, NRP1, SLC9A9, ENSG00000231625, ARAP3, AL109807.1, PDCD10, PRR23B, LOC124900193, GALP, ARPC3, DET1, FAM193A, ARNT, ENSG00000257376, MAN1C1,
AC021146.12, ENSG00000219669, TTLL11-IT1, AC011396.3, ENY2, ENSG00000256774, IL12A, LATS1, NDUFB2P1, SPC25, LOC105371143, AC100872.2, CC2D2B, ENSG00000253784, DUSP22, AC068308.1, AL121985.1, ENSG00000228711, JPH1, RNA5SP152, ITPR1, AC003070.1, ENSG00000248652, ENSG00000253840, GGNBP2,
TIAF1, CCDC82, C1QL4, SNRNP200, LOC101927798, UBE2L3, CD3E, ARHGAP29-AS1, CDH1, ENSG00000250011, ZNF473, HENMT1, CFAP410, AC127496.2, ENSG00000225811, TMEM147-AS1, RPL21P43, RPS2P19, SCNN1A, MIPOL1, MID1, GZMK, AC087623.3, ENSG00000233576, HNRNPA3P10,
GPR141BP, NASP, ENSG00000230290, MAPT, LRRC31, MS4A7, PACS2, LARP6, ENSG00000228143, FOXK2, BFSP1, NAE1, ITGA7, PDE5A, AL590730.1, METTL15, MFAP4, ANO3, NEU1, PTPN4, ENSG00000277427, HDGF, LOC101928446, NES, HRNR,
AL354919.2, DUSP23, RNLS, PABPC1, TRIM37, AL928654.2, USP44, ENSG00000271196, AC005009.1, RPL34P21, IRF3, RPL7P47, BRF2, ENSG00000258718, AL162724.1, TUFT1, CYP2C8, MIR4715, SLC35E1, HOXC5, LOC124905069, ENSG00000228816, ENSG00000223401, SENP8, FXYD6,
AC007878.1, AL392172.1, PAPPA, NPM1P25, SHF, GON4L, PTPRB, OR6C3, RPL38, SLC12A5, AC025580.3, ENSG00000281593, SUDS3, THBS3-AS1, IFI27L1, PTPRQ, PROM1, MIR3200, AC129510.2, PIPOX, AC105345.1, AP003174.1, HSD17B6, OR6K2, SCARNA7,
PCDHAC2, HDAC1, AC130456.1, PCNAP4, ENSG00000262560, ENSG00000223819, ANKRD10, TMEM94, MRPL57P7, SDHAF2, INO80, ERAP1, ENSG00000243368, UTP11, ENSG00000230056, ENSG00000225334, AR, ZMIZ2, RN7SL703P, RASAL2, GLT1D1, MSMP, AL358115.1, NQO1, RN7SL605P,
ENSG00000145391, GLIS2, FAM174A, DPM3, ENSG00000236105, ENSG00000237141, FBXL20, AC128709.3, ACACA, LIFR, DNAJC17, KISS1, MCRIP1, ENSG00000225507, PURPL, LPIN1, COX6C, NLGN1, FXNP2, UBTF, MIR4490, ENSG00000254080, SLCO3A1, ENSG00000280181, TUBBP9,
RASGEF1C, OR2H1, AL157396.1, CERS6-AS1, ENSG00000233109, DHRS12, GLB1L3, CYRIB, CCDC86-AS1, COL9A1, AC092802.2, MIR4699, AL136131.2, RN7SL803P, LINC01300, ENSG00000278580, FOXN3, PCDHB13, MIR758, AC010729.2, ENSG00000266865, HHAT, AC020661.4, MT-TN, IP6K1,
RNU6-1257P, KANSL1, LOC127814295, NRDC, GNAS, SFSWAP, XXYLT1, ENSG00000278215, NPTXR, SWAP70, OR4G3P, RNU6-1317P, RPL13AP21, ENSG00000249649, STXBP3, EFNA3, RNU6-1160P, AC005546.1, TRO, DPYS, MYC, ENSG00000270761, CAMSAP2, MX2, CEP295NL,
CSN1S2AP, PTPRO, ENSG00000249806, DDX11, INTS13, TADA2A, ST6GAL1, CEP72, ENSG00000268804, SNRNP35, NRAL, STX18-AS1, TMX3, WDR37, ENSG00000279785, AC004054.1, LOC124902995, RNU6ATAC, CDC42EP4, ENSG00000270188, AC104445.1, ENSG00000203462, ENSG00000261071, B4GALT4-AS1, CPN1,
TMEM117, PRKAB1-AS1, PSMA2, ENSG00000279840, AF064858.3, SETD5, ENSG00000267400, PRR29, TBL1XR1, NLRP6, ANGPTL6, ELP1, LIPH, MAGED1, ENSG00000231207, HINFP, DNAJC30, KRT38, PLB1, COA3, NFAT5, ZFYVE26, AC024257.1, MRM2, GTF2H4,
LINC01931, PXYLP1, TMEM14EP, AL355482.1, AC012615.1, ENSG00000279401, SAXO6, ATRAID, PDE1C, ENSG00000253320, PTCH1, GIT2, ENSG00000255182, KALRN, FOXJ1, VTN, LOC124900473, CAPN9, ENTPD1-AS1, WRN, ENSG00000236822, ADAM5, PCBP1-AS1, NCAPD2, LINC02875,
LINC01432, FN1, IGHV1-24, B9D1, AC008869.1, CCNE2, ENSG00000261416, LINC01332, PFN2, RN7SL869P, C16orf95-DT, PLSCR2, ALDH3A1, VASH2, AC104472.1, TMED7, PCCA, ENSG00000243024, RNU6-969P, CTNNAL1, APPL2, ENSG00000254915, PIP4P2, COP1, ZNF20,
PPFIBP2, SNORA63, ENSG00000219992, RGS3, NIM1K, ENSG00000233480, AL157400.1, SAP30BP, ENSG00000237982, AHNAK2, SIRT6, MSI2, PSMC1P4, MIR135A2, ENSG00000276972, MRPS36P3, ENSG00000182000, KDM2B, BPIFA4P, AL136501.1, SCML2, GPLD1, DNAH10, RNU6-216P, PLEKHJ1,
ENSG00000223824, GUSBP11, ENSG00000120709, RABGEF1, MTND6P2, GOLGB1, MGAM2, MIER3, ANKRD49P2, AC090753.1, PLXND1, PRDM15, CNN3, AL133268.3, ENSG00000257847, LINC00251, TTC23, SLC39A12-AS1, PFKFB2, ENSG00000233396, PTPDC1, RNU6ATAC21P, WNK4, KRT15, ENSG00000278446,
LOC124901449, LOC105375747, HTR3C, PALLD, ENSG00000270993, CISD3, BUD23, IST1, ME3, ADAM23, MBOAT7, KIFBP, MT-CYB, LYPLAL1-DT, PTK2, ENSG00000267315, SFT2D1, ZNF106, DAB2, RPS3, AC073062.1, ADD3, TOP3A, AC008897.3, ENSG00000280385,
AHCYP2, LOC101927018, LRRC2, PAG1, SGCA, CAMSAP1, ANKRD2, C10orf95-AS1, ZNF641, PCCB, THUMPD1, SNORA2A, RPS10P6, RN7SL677P, AP000474.1, C12orf76, SLC6A2, SSRP1, MIR33A, ABTB2, LINC02803, KLHL3, TFIP11, RPS2, AL158835.2,
LINC01816, ZNF747, SPECC1, KCTD16, ENSG00000169075, RIOX2, ENSG00000253454, STAM-DT, CHTF18, PCLAF, DNM1, FGF12-AS3, ENSG00000185834, MDM4, ICE1, DPY19L2P3, AL359878.1, ENSG00000259115, AC073655.1, MYH7B, RWDD1, ARL16, NHLH2, FBXL2, TBC1D32,
ERV3-1, STK4-DT, ENSG00000224547, DECR2, CSMD2, NDUFS7, BARX2, ENSG00000270202, LCN1P1, OSTN, PRDM2, KRT76, AP000879.2, TXNL1, ANK1, AC091179.1, ADAM19, TELO2, SNORD15A, DOCK4, ENSG00000282885, AC079684.1, ENSG00000279138, SART3, DYNC1LI1,
ATOH7, LAMC2, WDR82, RPL7L1P10, ENSG00000213157, FBXO3, ARHGAP32, MARF1, TAF9, AL360267.1, TH, POLG, CALCOCO2, RNF40, ENSG00000227015, ZNF503-AS1, PCDHA11, LINC01273, AL160271.2, NOS3, ST3GAL1, GOLGA5, WFDC3, ENSG00000261431, HIKESHIP3,
RNU6-271P, NFE2L3, ENSG00000237417, RN7SL434P, ENSG00000227610, ENSG00000223838, KIF1A, FADS6, MTND2P6, AHCTF1, SEC63, CHRM3-AS1, ENDOU, RNU6-754P, CDC6, EXOC7, FUNDC1, AC087276.1, LOC124906348, RPL21P129, CORO6, PREX2, CDX1, ENSG00000280105, LINC01047,
ENSG00000278994, PKD1L2, ENSG00000247903, LNCATV, RNU6-1036P, DYNC1H1, EPDR1, INTS6-AS1, BCO2, ENSG00000271332, PGM5P2, BBS1, RNU6-481P, NDUFA13, NACC2, CCNE1, RNA5SP322, WDR76, LINC02292, ENSG00000228252, THG1L, XPC, GEMIN2, WDFY3, VKORC1,
SLC4A7, AC087664.1, ENSG00000239828, RNU6-1165P, ENSG00000279123, N4BP1, AF127577.2, DDX39B, NOP56, AL136099.1, SYS1, VPS37B, EFCAB12, SUGP2, ENSG00000279476, ALK, EHD1, RNU6-1088P, TVP23B, ARPC5, AC016949.1, CCND3, FGFR1, NDUFAF7, EPB41,
AC004982.1, HGS, ENSG00000252409, CSMD3, NTNG1, AC095057.2, ZNF704, ENSG00000277544, ENSG00000250938, OPA1, MON2, SLC9A3, GPATCH2, AC018521.2, ENSG00000226853, NUDT4, SNRPD1, RNF141, ENSG00000271918, ATP2A1-AS1, LMTK1, NUDT5, BX323046.1, AC069079.1, LOC100533852,
UBE2L6, KIFC1, RNU6-65P, PIK3C2G, BICDL1, PCDHGB5, ENSG00000233952, LRMDA, ENTPD3-AS1, LOC101927253, RNA5SP438, TCF12, GABRA6, MIR329-2, NDUFB8, SSH1, RAD51B, DNAAF1, MAP2K5-DT, H4C9, SPOP, PLXDC1, HEMK1, MIR5188, PPDPF,
IGHD5-24, INO80C, PUF60, LIMD1, ENSG00000230879, AL161729.1, SUPT4H1, SNORD26, TMED5, FKBP9, HNRNPA1L2, COL1A2, POU1F1, CCDC174, PRPF31, RPL37, LOC100421465, ENSG00000240695, TGS1, GLOD5, SMAD7, NME2, EGFL8, SYT9-AS1, MTRR,
STARD7, ZNF365, SFRP4, LOC124900560, KRT14, NAA25, AVIL, HMGN1P8, C2CD2L, KRT8P14, DNAJC9-AS1, SERINC4, FMO9P, LINC02621, RNU6-726P, TMEM132E-DT, RPL7P22, NPM1P40, DUSP14, ALG1L1P, RN7SL70P, AP001893.3, FGF5, PARD3, GUK1,
MRS2P1, ENSG00000225371, VPS8, AC010327.5, ARL5B, AC019254.1, NEK6, LINC01089, ENSG00000230156, FBLN5, TDP2, ENSG00000259562, PDCD7, ENSG00000182621, ZNF593, BLTP1, SYMPK, AVPI1, RGL2, ENSG00000237849, LOC124900275, MAFA, DIRAS3, MIR3185, AL138921.2,
ZNF148, MIR548H1, RNF43, ARHGEF2, LOC646870, BHLHE22, AC100791.2, ZNF420, SYBU, ENSG00000164616, RNU6-1252P, ZNF554, ACSS1, PSMD4, AL356481.2, KCNAB1, TRMU, OR7A17, SAAL1, KIAA2013, ENSG00000232958, ENSG00000225806, MIR6090, COPB2-DT, ATG12,
PAX6, PHF23, MIR4713, RGS14, SIDT1, SH3GL1, MTMR10, RIMS2, NIT1, PCBD1, TOPBP1, ENSG00000227382, ENSG00000254247, OR10A6, CTDSPL, SYT1, ATP2A1, ENSG00000240429, GCFC2, DUSP1, HTRA3, AC108721.1, CBR1, FLG, ENSG00000279470,
ENSG00000270313, LRRC3, KRT18P12, ENSG00000224669, ENSG00000235525, ENSG00000270830, NME6, MEIOC, AFG2B, PI4KB, DENND6A-DT, AL031599.1, ENSG00000240759, SLC35H1, AP001107.5, MTTP, UBC, EXO1, AC025576.2, ENSG00000256646, ENSG00000274075, LYRM7, AL352955.1, CATSPERB, H2BC15,
ENSG00000257576, TSSC4, DCN, MTND2P12, KRT18, STING1, CD200R1L, SEC23B, AL391069.3, PLA2G10P1, AC027449.1, VPS45, STAG1, CCSER2, TXK, KREMEN1, ZNF790-AS1, LOC105375781, GOT1, CDH5, C11orf71, DCSTAMP, MAP3K7CL, CCDC191, AC019209.3,
RNU4-56P, VRK3, CR1, ENSG00000267002, TFE3, SMARCD3, MIA3, ENSG00000223812, UBE2D4, LINC02033, FMN2, MTND1P2, ALYREF, PFKP, NPLOC4, CACNG5, ATP11A-AS1, CRCT1, HECTD4, PAH, USP10, ENSG00000274919, CSRNP3, ENSG00000241358, ENSG00000216813,
AP005357.1, POU6F1, HNRNPU, C12orf75, AC012150.1, RPL3, ENSG00000255703, HSD17B4, ENSG00000256196, PLAAT1, SRGAP2, AC026523.1, ENSG00000259657, ENSG00000262636, AC109322.1, IRAK3, SLCO6A1, ENSG00000267184, DBNDD1, AF121898.1, RPL17P38, TMEM178B, SACK1C, ENSG00000181222, ENSG00000256748,
MIR1231, RCOR3, CHD2, ENSG00000262898, SAR1A, CAMKMT, AC004702.1, ENSG00000258487, MTSS1, CYP27B1, ENSG00000240535, RPS5P4, STX2, GSTA3, SNORA64, ATAT1, ZP3, FUT8, AP003059.1, TMEM184B, AK1, LINC01684, AC087761.1, CLDN14-AS1, ENSG00000275945,
CHTF8, METTL1, RHCE, SMG5, KIF3C, ENSG00000258210, RPL21P87, PHYHD1, LOC124903413, ENSG00000267653, PFKFB3, RAB7B, ENSG00000249773, ENSG00000223799, ITGAM, IPO13, RALGAPA1, RPL37P10, ACOT9, CDK5RAP1, KLHL24, RN7SKP216, NAPEPLD, DNAJC19, DENND5B,
DDHD2, CPSF6, MYO5A, SNORA22, TTC12, MCF2L, TRPS1, GOLT1B, RPL21P23, HEATR9, PPM1D, SUB1, UBP1, UBXN8, MIR346, UNC5D, AC068025.2, DCP2, RN7SL606P, TH2LCRR, TMEM53, STRIT1, ERN1, ACSM3, RPL23AP12,
RN7SKP158, ENSG00000278802, ERAP2, AC009159.2, PPP2R5D, AC124893.1, ENSG00000237148, AC116366.1, TTC14-DT, TKFC, C6, NMT1, DPF3, MSGN1, LOC124901525, CNGB3, AL162151.1, NCR3, LOC107985213, ENSG00000254314, BUB1B, FAM110C, MINK1, SLC18A3, ENSG00000265168,
HNRNPUL1, SEMA3B, ENSG00000199691, CCDC85B, CDC73, ALG6, RGMB, ENSG00000283393, TP53BP1, ENSG00000230185, DDX24, HARS2, CFAP70, ERICH6-AS1, TRHDE, AC128709.1, SAMHD1, BCL9, LHPP, CELF1, NCAM2, ENSG00000272693, SORBS1, ENSG00000258527, ZNF677,
TNFAIP6, ETS1, MAPK1IP1L, LIPF, CPT1B, IL1RAP, LOC105378333, PDP2, AC009148.1, TXNDC9, IFTAP, ENSG00000227508, AC016396.2, LMO2, RNU6-1039P, RPL21P18, ALG9, GLB1L2, DISP3, IL36R, PLPBP, ENSG00000244086, STT3A, CHD3, ENSG00000271430,
AC015909.4, MIR1224, TCTN1, SLC38A10, PRKAA2, SPTAN1, RNU6-1272P, NAA50P2, RNF13, APOL6, DEPDC7, ARL6, CDYL, SIPA1L2, LMAN1L, LINC00642, ATAD2, THSD7A, AC087672.1, ANKRD26, RAMP3, TMEM150B, STK4, PRR23A, PDGFRA,
MIR6868, SALRNA2, NME7, ENSG00000233058, GCK, SNX18, DCST2, CALCOCO1, MED23, ASB15-AS1, CES4A, RINL, KCTD3, TK1, UMPS, EIF2AK1, MKRN2OS, GAS2L3, ABHD16A, PLA2G15, ENSG00000279555, AC073359.2, ACKR4, AC046130.1, RPSA,
ETV5, PGAM1, CSF1R, ANKRD13C, LOC100421158, ZNF134, FXYD4, RNU4-35P, PCMTD2, FAM81A, SLC20A2, CAMKK1, NRAD1, AC010733.2, ENSG00000282989, NECAB3, ECD, ENSG00000260010, HSDL2, MIR329-1, ENSG00000226472, RCBTB2, ITGB4, ENSG00000273948, GM2A,
ENSG00000251520, SOX13, RNU7-10P, NTNG2, GTF2IRD1, FIBCD1, FAM111A, SLC25A28, RN7SL304P, ENSG00000242440, RBP1, CCT6B, ENSG00000257921, EPS8, VASH1, CDH16, ENSG00000197912, ENSG00000276427, PAF1, ENSG00000277576, MFN1, GALK2, NUP88, MADD, TYK2,
AC073429.2, RNA5SP439, ANXA2R, NR2F1-AS1, ENSG00000224078, RNU2-35P, MMP12, HOXA11-AS, ENSG00000255397, SPRED1, SLC36A3, ENSG00000279859, EPHX1, ENSG00000255627, ENSG00000230939, E2F4, SENP5, TTC6, CEP70, PPP2R1B, LRRC46, PEX5L-AS2, ENSG00000235748, MTATP6P3, CHD6,
WIPF2, AC091965.4, FAM135A, ENSG00000260007, ENSG00000249305, MORC1-AS1, ENSG00000231346, SNRPE, MIR99AHG, RNU4-23P, DAPK1, GPHN, LOC105375268, HEIH, STK25, MEI1, AC108676.1, COLQ, ZNF285, SSX5, LINC00709, PAEP, SNHG7, RASGEF1B, ENSG00000228956,
LOC100421468, LINC00856, OR8B4, DCDC2, AL109811.4, ENSG00000179899, AC245052.1, HNRNPL, C5orf58, MYBPC1, AL353803.2, ENSG00000223505, MIR4487, LOC102546299, AC097372.1, ENSG00000255073, NECTIN3, TBC1D17, NAV1, CDC20B, ENSG00000279993, METTL6, ADGRV1, QTRT2, SMC2,
AC026741.1, AC121757.1, AC108449.3, ENSG00000269961, IL34, ENSG00000253236, TUT4, AL133304.1, SNORA30B, ENSG00000234782, ENSG00000271631, OR5G5P, LOC101927237, SOX4, MRPL38, SPMIP4, AC090826.2, KIF3A, ENSG00000225652, MIR301A, ZMYND8, CCHCR1, KHDC4, MVK, SH3BP5L,
POFUT1, ENSG00000272801, AD000671.3, AC079384.1, ENSG00000280450, IGHV8-51-1, ENSG00000249692, ENSG00000213036, RAD23B, RPL22L1, AC048387.1, PTPRD, SNORA11G, LINC02753, FAM86LP, LINC01433, ENSG00000228918, OSBPL10-AS1, ARMH3, ENSG00000234233, PPP2R5E, AL392083.1, ENSG00000228829, DNAH5, BECN1,
ULK4, RN7SKP121, SPR, AC080013.4, AC135782.3, GLCCI1, VEPH1, ENSG00000279262, KRT18P28, Y_RNA, RNU6ATAC32P, RPL21P39, LMNB1, HTATIP2, BATF2, ENSG00000233021, ENSG00000183055, CIBAR1-DT, PASK, ARHGEF28, TMEM263, AC087242.1, PDCD11, VNN2, RPS6P17,
IKBKB, HEXIM2, CPM, TMED7-TICAM2, LINC02080, WAPL-DT, AC087752.3, SLC22A2, PEMT, ENSG00000188365, CLUHP3, TOR1AIP1, GLT8D1, AC021713.1, JADE1, AC092953.2, KIF24, TTN, SHOX2, ATG13, SHROOM2, RNA5SP270, ENSG00000271429, TRRAP, DPPA3P9,
ENSG00000249743, RIC8A, NPC2, USP31, TCF7L2, SLC38A2, MTBP, GHET1, ENSG00000279109, AC034206.1, AC008760.2, CAPN13, IGDCC3, UBAC1, ERBB3, ARHGAP42-AS1, CCNB2, MTND4P5, MAP2, USP40, DECR1, LRRC37B, ENSG00000270673, VARS2, ALDH18A1,
CACUL1, FAM47E, ENSG00000269681, ENSG00000258446, MIR3143, TUBA1A, ENSG00000255027, CPSF1, SNORD1C, ENSG00000236182, LTBP2, ATP5PBP1, GREB1L, YIPF3, ENSG00000233578, WNT8B, LOC100420540, SNHG25, SMARCA5, AKR1C4, SNAI3-AS1, HTRA4, AC087241.4, PGS1, ENSG00000251108
